Prostaglandin E2 receptor EP1 (PTGER1)
Therapeutic Target Database, clinical trial target

Gene: PTGER1
Synonyms: Prostanoid EP1 receptor; Prostaglandin E2 receptor EP1 subtype; PGE2 receptor EP1 subtype; PGE receptor, EP1 subtype; PGE receptor EP1 subtype; EP1 receptor
Class: GPCR rhodopsin
Function: The activity of this receptor is mediated by G(q) proteins which activate a phosphatidylinositol-calcium second messenger system. May play a role as an important modulator of renal function. Implicated the smooth muscle contractile response to PGE2 in various tissues. Receptor for prostaglandin E2 (PGE2).

Drugs by highest clinical status
Phase 3: AS-013 (agonist)
Clinical trial: PGF2alpha (agonist)
Patented: BUTAPROST (antagonist)
Discontinued in Phase 2: ZD6416 (antagonist)
Terminated: ONO-8130 (modulator); ONO-8711 (antagonist)
Investigative: ONO-DI-004 (agonist); ZM 325802 (modulator); SC-19220 (antagonist); GW848687X (antagonist); MF266-1 (antagonist); SC-51322 (modulator); ZK110841 (agonist); ONO-8713 (antagonist); 17-phenyl-omega-trinor-PGE2 (agonist); AH6809 (antagonist); cicaprost (agonist); cloprostenol (agonist); M&B 28767 (agonist); PGD2 (agonist); carbacyclin (agonist); U46619 (agonist)
